SLC22A18 (Homo sapiens): relations recorded in curated interaction databases

SLC22A18 interacts with ABHD17B (BioGRID) [PMID 33961781]; AMIGO3 (IntAct/BioGRID) [PMID 28514442]; C3AR1 (IntAct/BioGRID) [PMID 28514442]; CA14 (IntAct/BioGRID) [PMID 26186194, 28514442, 33961781]; CHST10 (IntAct/BioGRID) [PMID 28514442]; CLEC2D (IntAct/BioGRID) [PMID 28514442]; CRELD1 (BioGRID) [PMID 33961781]; E2F1 (BIND) [PMID 12629508]; ECI2 (IntAct/BioGRID) [PMID 30021884]; EPHA1 (BioGRID) [PMID 33961781]; GYPA (IntAct/BioGRID) [PMID 28514442, 33961781]; HAVCR2 (IntAct/BioGRID) [PMID 28514442, 33961781]; HLA-DPA1 (IntAct/BioGRID) [PMID 26186194, 28514442, 33961781]; HLA-DQA1 (BioGRID) [PMID 28514442, 33961781]; HSD17B11 (IntAct/BioGRID) [PMID 32296183]; ITM2A (IntAct/BioGRID) [PMID 28514442]; KITLG (IntAct/BioGRID) [PMID 28514442]; KLK8 (BioGRID) [PMID 33961781]; LAMP3 (IntAct/BioGRID) [PMID 28514442]; MME (IntAct/BioGRID) [PMID 28514442]; MRAP2 (IntAct/BioGRID) [PMID 28514442, 33961781]; NKX3-1 (IntAct/BioGRID) [PMID 32296183]; NRG1 (IntAct/BioGRID) [PMID 26186194, 28514442]; OXA1L (BioGRID) [PMID 33961781]; PMEL (IntAct/BioGRID) [PMID 28514442].
SLC22A18 interacts with POMK (IntAct/BioGRID) [PMID 28514442]; RB1 (BIND) [PMID 12629508]; RNF167 (BioGRID) [PMID 16314844]; RNF4 (BioGRID) [PMID 29180619]; SLC20A1 (BioGRID) [PMID 33961781]; SLC30A9 (BioGRID) [PMID 33961781]; SLC39A12 (IntAct/BioGRID) [PMID 28514442]; SLC39A4 (IntAct/BioGRID) [PMID 28514442]; SLC39A5 (IntAct/BioGRID) [PMID 28514442]; SLC39A8 (IntAct/BioGRID) [PMID 28514442]; SLC7A1 (IntAct/BioGRID) [PMID 28514442]; SPACA1 (IntAct/BioGRID) [PMID 28514442]; TLCD4 (IntAct/BioGRID) [PMID 32296183]; TM9SF3 (BioGRID) [PMID 33961781]; TMCO1 (BioGRID) [PMID 33961781]; TMEM186 (BioGRID) [PMID 33961781]; TMX2 (IntAct/BioGRID) [PMID 32296183]; TNFSF8 (BioGRID) [PMID 33961781]; TXNDC15 (IntAct/BioGRID) [PMID 28514442]; VSIG1 (IntAct/BioGRID) [PMID 28514442].